Organism: Homo sapiens
Source: DSigDB
Evidence: Therapeutic Target Database

Inhibitor (5):
GRIA1 GRIN2B GRIN1 GRIK1 GRIN2A

Compound: nbqx
